Gene list: GOCC_SOLID_PHASE_OF_BASEMENT_MEMBRANE
Species: Mus musculus
Database: MSigDB 2026.2.Mm, GO cellular component
Description: solid phase of basement membrane
Exact source: GO:0140139

Members (98):
- Aebp1 (AE binding protein 1)
- Bmper (BMP-binding endothelial regulator)
- Cilp (cartilage intermediate layer protein, nucleotide pyrophosphohydrolase)
- Cilp2 (cartilage intermediate layer protein 2)
- Coch (cochlin)
- Col15a1 (collagen, type XV, alpha 1)
- Col18a1 (collagen, type XVIII, alpha 1)
- Col19a1 (collagen, type XIX, alpha 1)
- Col28a1 (collagen, type XXVIII, alpha 1)
- Col4a1 (collagen, type IV, alpha 1)
- Col4a2 (collagen, type IV, alpha 2)
- Col4a3 (collagen, type IV, alpha 3)
- Col4a4 (collagen, type IV, alpha 4)
- Col4a5 (collagen, type IV, alpha 5)
- Col4a6 (collagen, type IV, alpha 6)
- Colq (collagen like tail subunit of asymmetric acetylcholinesterase)
- Creld1 (cysteine-rich with EGF-like domains 1)
- Crim1 (cysteine rich transmembrane BMP regulator 1)
- Ecm1 (extracellular matrix protein 1)
- Edil3 (EGF-like repeats and discoidin I-like domains 3)
- Efemp1 (epidermal growth factor-containing fibulin-like extracellular matrix protein 1)
- Efemp2 (epidermal growth factor-containing fibulin-like extracellular matrix protein 2)
- Egflam (EGF-like, fibronectin type III and laminin G domains)
- Fbln1 (fibulin 1)
- Fbln2 (fibulin 2)
- Fbln5 (fibulin 5)
- Fbln7 (fibulin 7)
- Fbn1 (fibrillin 1)
- Fbn2 (fibrillin 2)
- Fgl2 (fibrinogen-like protein 2)
- Fn1 (fibronectin 1)
- Fras1 (Fraser extracellular matrix complex subunit 1)
- Gas6 (growth arrest specific 6)
- Hmcn1 (hemicentin 1)
- Hmcn2 (hemicentin 2)
- Igfbp1 (insulin-like growth factor binding protein 1)
- Igfbp2 (insulin-like growth factor binding protein 2)
- Igfbp3 (insulin-like growth factor binding protein 3)
- Igfbp4 (insulin-like growth factor binding protein 4)
- Igfbp5 (insulin-like growth factor binding protein 5)
- Igfbp6 (insulin-like growth factor binding protein 6)
- Igfbp7 (insulin-like growth factor binding protein 7)
- Igfbpl1 (insulin-like growth factor binding protein-like 1)
- Lama1 (laminin, alpha 1)
- Lama2 (laminin, alpha 2)
- Lama3 (laminin, alpha 3)
- Lama4 (laminin, alpha 4)
- Lama5 (laminin, alpha 5)
- Lamb1 (laminin B1)
- Lamb2 (laminin, beta 2)
- Lamb3 (laminin, beta 3)
- Lamc1 (laminin, gamma 1)
- Lamc2 (laminin, gamma 2)
- Lamc3 (laminin gamma 3)
- Ltbp3 (latent transforming growth factor beta binding protein 3)
- Ltbp4 (latent transforming growth factor beta binding protein 4)
- Matn2 (matrilin 2)
- Matn3 (matrilin 3)
- Matn4 (matrilin 4)
- Megf6 (multiple EGF-like-domains 6)
- Megf9 (multiple EGF-like-domains 9)
- Mmrn1 (multimerin 1)
- Mmrn2 (multimerin 2)
- Nell1 (NEL-like 1)
- Nid1 (nidogen 1)
- Nid2 (nidogen 2)
- Npnt (nephronectin)
- Ntn1 (netrin 1)
- Ntn3 (netrin 3)
- Ntn4 (netrin 4)
- Ntn5 (netrin 5)
- Ntng1 (netrin G1)
- Ntng2 (netrin G2)
- Oit3 (oncoprotein induced transcript 3)
- Papln (papilin, proteoglycan-like sulfated glycoprotein)
- Pcolce (procollagen C-endopeptidase enhancer protein)
- Pcolce2 (procollagen C-endopeptidase enhancer 2)
- Pmp22 (peripheral myelin protein 22)
- Postn (periostin, osteoblast specific factor)
- Pxdn (peroxidasin)
- Rspo1 (R-spondin 1)
- Rspo2 (R-spondin 2)
- Rspo3 (R-spondin 3)
- Rspo4 (R-spondin 4)
- Slit2 (slit guidance ligand 2)
- Slit3 (slit guidance ligand 3)
- Smoc1 (SPARC related modular calcium binding 1)
- Smoc2 (SPARC related modular calcium binding 2)
- Sparc (secreted acidic cysteine rich glycoprotein)
- Tgfbi (transforming growth factor, beta induced)
- Thbs1 (thrombospondin 1)
- Thbs4 (thrombospondin 4)
- Thsd4 (thrombospondin, type I, domain containing 4)
- Tnc (tenascin C)
- Ush2a (usherin)
- Vtn (vitronectin)
- Vwa1 (von Willebrand factor A domain containing 1)
- Vwa2 (von Willebrand factor A domain containing 2)
